# IKZF4

Organism: Homo sapiens
Source: miEAA, miRTarBase mature

microRNAs (19):
- hsa-miR-125b-5p
- hsa-miR-1277-5p
- hsa-miR-130b-3p
- hsa-miR-16-5p
- hsa-miR-190a-3p
- hsa-miR-29a-5p
- hsa-miR-30b-5p
- hsa-miR-30c-5p
- hsa-miR-3192-3p
- hsa-miR-32-5p
- hsa-miR-3920
- hsa-miR-3924
- hsa-miR-4731-3p
- hsa-miR-4762-3p
- hsa-miR-4801
- hsa-miR-5011-5p
- hsa-miR-548c-3p
- hsa-miR-656-3p
- hsa-miR-93-5p
